Factor: HES5 (hes family bHLH transcription factor 5)
Species: Homo sapiens
Database: GTRD 20.06
Method: at least one ChIP-seq meta-cluster of the factor in the promoter, -1000 to +100 bp from the transcription start site

Bound genes (1):
- AC012404.2
